Organism: Mus musculus (genes given as human orthologs)
Source: Harmonizome dataset Allen Brain Atlas Adult Mouse Brain Tissue Gene Expression Profiles
Set type: tissue
Association: gene-tissue associations by differential expression of gene across tissues
Measurement: gene expression by in situ hybridization

High expression (411):
RBL1 SLC12A4 IL17F CWC25 CSN2 ANKS6 KIF17 FOXB1 CCDC78 UGT1A4 GALNS RPN2 MSRB2 DNAJC16 PKP3 SOX11 MRGPRE ADRA2A DPH2 LARS2 MARVELD3 OR56A3 CHAF1A TGFBR1 GTF3C2
SLC25A38 BAG2 PFDN5 ISL2 PLAGL1 ZP3 MYCBPAP GPR35 LEPR RAD51B MCFD2 BSX KRT34 PMCH ASB4 LRRC72 PNMA3 ZMYM5 RPS23 PRPSAP2 UCP1 SMAD2 TMX1 PCBD1 CMIP
HPX ZNF519 POLDIP3 USP22 C1orf146 NKAIN2 SYCE1 GZMK ZFR RNF128 AMY2B C5 GSTZ1 HDC BRWD1 GART TENT5A HCRT PGRMC1 DONSON GASK1A AKAP8L GPC4 IL10RB PCDH17
AAMP ATP8A1 SAMHD1 PIGL ALPI MBD6 ADAMTS1 USP29 FEZF1 NR5A1 TRO WDR6 FGFR3 SAMSN1 SLC49A4 PRSS33 NTAN1 OS9 ITM2A FZD5 GPR62 DUSP11 FAH PDILT IDO2
TSPAN12 SCN7A CPA4 ARMC3 RSPH3 ADCYAP1 CISH TMED10 BUB3 CNR2 GHRHR POU5F2 SPEM2 FXYD6 ATP2C2 RBM14 ZNF410 KIF4A BSPRY NR0B1 IL7R OR5AR1 SWI5 ATOH1 HSPA13
SCRG1 COL22A1 GRAMD1A LY96 BEX4 MACROH2A1 COL6A6 N4BP1 ZFYVE27 SLC1A4 HDAC2 MAP3K19 FAM161A PCTP TMEM183A SETDB2 TTLL8 PAM BRD1 IKZF4 NENF ZMYM3 CNPY3 SPAG16 GPLD1
DCXR AIDA CRYBG2 LIMK1 GUCD1 CACNA2D1 IL6R ZDBF2 C2orf68 NUP155 FBXO10 STK25 CARTPT PCSK1 PODXL2 DAXX TEKT1 KLHL10 ITIH3 GAL ZNF202 LIN28B ACSS1 PRSS50 CD200
GLO1 ORMDL3 MICU2 SELP NDFIP1 PACC1 PLOD2 PLPP5 WDR1 PLA2G1B CTXN2 HINT3 DPEP2 CDH2 SYT5 ALG5 STK33 GPX3 WIF1 SARAF BCAP29 NIT2 GRN GTF2I JPT1
TOP3A CALCR RCN1 CDHR2 FBP2 SEMA4F PSMB4 ZMYND19 CDK20 OR6S1 SSR1 NYAP1 PCCA SGSM1 GATC STARD3NL CCDC138 SPTLC3 LRCH1 RPL30 ZBTB5 STRC C22orf23 IAH1 TEDDM1
FGF3 NAGS DUSP19 ADCK5 CCNC ZC2HC1B RNF135 FRMPD2 HUWE1 TMEM179 IQCB1 GSX1 CBY3 CUTC YDJC CLEC1B CD8B RMDN2 URI1 ODAD4 GABRQ OBI1 NMRK1 PRMT2 CREB3L3
MAGEL2 TAC3 PCYOX1 LCN8 PPM1N PHF1 IL27RA RPL3L PIK3IP1 ABCC9 ZNF25 CMTR1 DLK1 TM2D3 BMAL2 ERP29 CCDC68 BRCA1 ACIN1 FGF20 PRMT1 HFM1 GPR171 SLAMF1 B3GNT3
PLCD1 CD300E ESYT3 TMEM168 MINDY4 GNAI2 NLGN2 DTX2 PITHD1 ITPRID1 NUBPL MBOAT7 MOSMO SFXN1 TGM5 MTHFD2L ALKBH4 TIMP1 SENP6 SLC35E4 MESD KIFAP3 RPS25 DCAF7 PHOSPHO2
SEMA4A SGCZ TXNDC17 FBXO17 LSAMP CLDN12 SPON2 ZNF830 ARHGAP24 PPP1R14C GET1 ARHGAP6 MAP3K8 IRF8 C9orf40 BAIAP3 LHX9 CLCF1 NKTR GLYR1 SLC16A10 ODF4 FZD9 GPS1 GPR101
NIPAL3 ZFP57 RPS12 SDC2 ARHGAP27 ITGA10 SENP7 GAN OSTC PCSK1N PCDHGC4 PXYLP1 PLSCR1 TACR3 NSG2 NFRKB TOX4 RPL37A PUSL1 NLRC4 EIF4E3 ISM1 CNPY4 RPL31 IGF2
FAM114A2 MKNK1 ATIC RWDD2A DNAH1 ZCCHC12 NPL RPS27L ZC3H8 NYNRIN KIAA0753 DDX55 N4BP2 EMILIN1 DNAH7 TNFRSF10A FKBP6 IFNLR1 PEG10 ARL10 INTS3 RS1 CCDC15 ECE2 RPS19
SLC35F5 DES CDK18 ASPM DCLRE1B TMED3 RP1L1 SCG2 FSCN2 RAB9B WEE2 ADAMTS2 PRKACB FHL1 RPS8 CDC7 C11orf91 HPRT1 TEX22 TMPRSS11A AGXT2 FGF4 BCS1L MAIP1 NDRG2
COPG1 LRIT2 ORMDL1 RAB27B XPC TM9SF1 SLC39A11 EBF3 MUC13 GALNT2 RPA3

Low expression (440):
ALOXE3, CDK6, GPBAR1, SPPL2C, ANKRD12, P3H2, SPACA9, TNNT2, ZDHHC3, DEPDC1B, OCA2, PDE6C, KRT35, TMEM220, NUP210L, TWIST1, INIP, ZFP37, PLGRKT, GPHB5, TXLNG, GPKOW, ABHD6, TRIM8, C16orf46,
BOLA1, COQ3, OVOS2P, TMED5, FCAMR, KIF9, LIPN, NEDD1, GLCCI1, DUOX1, TAF5L, CCNA1, PPARGC1B, SPRY3, GRAMD2A, IFT70B, PTPRU, LRRC8B, UMODL1, UPK1A, SLC51B, ATAD2, PIGB, PTEN, AGR3,
EPHA2, PRKD1, C8B, FAR2, KCTD17, ZFP62, RNF4, PLEKHG4, TPPP2, GRPEL2, TNS4, PEX10, USF3, LRRIQ3, PKIB, MYO5C, TAMM41, TMEM256, POLRMT, MMP24, SRSF9, HES2, UNC50, SKP2, KLF11,
POP7, RNF182, DHX38, DPPA2, PTPN20, BRSK2, PRPS2, STK10, ZNF800, PRKD2, OPA3, PTCD3, CERCAM, TEN1, CTNNA2, LSM14B, ABO, PRRG2, DLGAP3, EPC1, MFRP, TTC9B, LZTS1, CCNE1, TNFSF18,
RMC1, GP2, ZNF804A, SNIP1, USP44, UBE2W, COL4A6, ZNF780A, BAG5, STARD3, HAS3, OR13J1, RAB33B, KDM5C, TPCN1, SLC38A9, PPIG, GTSF1L, AOC3, RTP1, SIGLEC8, PACRG, KRT75, TRPA1, EIF1AX,
PGK2, XRCC3, MYF5, ZFP90, CRYBG3, DTX4, NLRP4, LMNB1, NOX3, PPP2R1B, CCNO, RAB7A, ARL4D, CDKN2AIP, HDX, FBXL15, CIT, TMEM216, CFL2, GORAB, TTC36, LATS2, BNIP1, TAF3, AREL1,
PFN3, LDAF1, CRISP1, TPRKB, TLCD3A, ISG20L2, CFAP53, LBR, KCNK15, DHX16, SEH1L, FOXK1, MBLAC2, CPAP, KCNS2, GNAT3, PUDP, OTC, TMC2, TPRG1, CAMK1D, ERICH1, RAB3D, FBXL9P, KLB,
DAZ2, SRARP, SLC5A6, KLF12, RUMY1, NAALADL2, CDS1, ABCD2, KLHDC1, KLRD1, ADCY1, RLIG1, PDCD1LG2, ATG4C, FBXW7, ARL11, SPATA25, CALN1, RBAK, ARHGEF37, OCM, VRK1, VWA3B, ULBP1, VPS36,
TEX30, GAPDH, TTLL11, TBC1D30, TTC39B, BRCC3, TBC1D9, ARHGEF5, UBE2D1, STAR, ZNF438, MYRFL, PDCD10, ABHD17A, STIL, KCTD6, MRE11, CNIH4, TCEANC2, GID4, DDX28, NRIP3, H3C8, CBLB, COX20,
AK7, UFM1, SYNJ2, STARD8, GRXCR1, PILRB, LCN10, SCFD1, TP53INP2, C6orf120, SLC35F4, LOC728637, PTPRS, S100A3, GPR151, TRIM37, SUPV3L1, COL5A1, MUC5B, DPH1, SMCO2, SLC25A53, EVPL, WDR38, PGS1,
LGI2, RAB11B, RBMX, LMTK2, MTRF1L, ICE2, SLC38A11, LZTS2, MCU, CYP2C18, VSIG10, ATP2B2, AMPD1, CD40LG, PCCB, ZNF174, NCBP1, ERBIN, BMPR1B, NOP10, WASF2, EPN3, PATJ, SLC25A5, ZFAND1,
CYP2R1, CSNK1G3, ZSWIM4, SCTR, HARS1, SNTB2, RGS7BP, EXOC4, CREB3L4, UBE2G1, NUDT22, PURB, SUPT4H1, FAM3B, RNASE6, SLC37A4, CSTF1, PGBD5, TTC28, TCF20, SSTR3, TENT4B, PCDHA6, PTPRE, SLC22A25,
ZNF688, NAA30, MED16, SVOPL, DDX49, ZBTB45, PGP, WDR76, MRPL3, SCN1B, CELSR2, FKTN, GSTK1, TMEM8B, LAMC3, CXXC5, RBM26, KHDC4, CKLF, ZDHHC8, RIMKLA, CES5A, ARL14EP, HAL, CCDC87,
TTC9, EHBP1, ST8SIA5, VWA5B1, CIP2A, AMBP, GPATCH1, BZW2, ADGRF3, JAGN1, CERK, BTBD10, TSEN54, ZNF316, ACBD5, POLDIP2, KCNK6, LY6G5C, MRPS24, MYO6, LPAR3, MITF, TUBD1, CD207, AWAT2,
SMTNL1, CCDC191, INPP5J, RBPJ, FAM169A, FURIN, PACSIN3, TCHHL1, NAPA, FNDC10, KCNC3, TREML2, SMIM7, EXOC2, TENT5D, MED23, CPM, SGMS2, RHOBTB1, ELP4, ACTR6, RBP2, ZNF341, MOB4, GPCPD1,
CD53, CACTIN, NUP85, FGD4, OR11L1, CEL, GPRIN3, ARAP2, KIAA1549L, RABEP1, ADORA1, E2F8, NPLOC4, ZNF382, TEDC2, PTN, VIRMA, CCL3L3, SMAD6, PHF21A, MECR, HOXB5, PTGER3, ITGB1BP2, NCAPG,
CEP76, BRAP, NKAP, MCHR1, TNNI2, MMP23B, EID2, FGF5, PRR29, PRRT3, TIGAR, GXYLT2, CAPN1, DDX4, CCNG2, OR4D5, RO60, RAB10, OGG1, CHMP2B, VGLL3, TEX55, HIRA, BPIFB2, PLPP6,
MOV10L1, TRMT61A, CLEC16A, NCAPD3, KDM7A, COQ6, SCUBE1, GTF2A1, PLAA, BSN, HSD17B1, HOXD3, TDP2, NETO2, CDK5RAP2

Gene set: intermediate stratum of PHyB-I
